Organism: Homo sapiens
Source: Enrichr library TISSUES Experimental 2025
Set type: genes or proteins expressed in a tissue or cell type
Resource: https://tissues.jensenlab.org/Search

Genes (1315):
GAP43, KIF1A, TNFSF4, EPB41L1, B3GALT6, SRPX, CCDC182, GATAD1, JMJD8, BTBD6, CCT6B, CXXC5, RAB3A, ADRB1, ATP6V0D1, RTN4, TEF, RPN2, GGT7, KRT17, HOXA7, SOD3, MEF2C, AARS1, DYNC1H1,
TUBB2B, MTHFD1L, SFPQ, DIP2B, ZFP36L2, OLIG1, FGF17, ATXN10, APPL1, IKZF5, KIF5B, LAMC3, UBE4A, PTGIR, RAB25, OAT, TCIRG1, DCTN4, LANCL1, KRT38, CDKL3, ATP5F1A, KRT6B, HBA2, PPDPF,
ATP6V0A4, NRG4, SLC35E3, REC114, CLDN15, ANKRD39, GPS2, FMNL2, CARNS1, KRT71, BTBD8, SOX8, RPL6, FRRS1L, TMEM151A, SNTB1, AGBL5, RPL13A, PCGF2, TNPO2, GSTM4, DNM1, AP3D1, KRT18, PRKAR1B,
TUFM, GIT2, DLST, TJAP1, SNAPC3, HARS1, CDC42BPB, ENO2, QSER1, NGEF, FLACC1, RNF130, SAP130, PCDHB7, TMEM169, SLC9A4, WDR7, MFN2, ERO1B, ALDH6A1, ANTKMT, CAMK2N1, ANKRD12, ARHGAP21, SYS1,
GBX2, PIK3C3, LIMCH1, UBA1, EPS15, RPSA, LZTS2, TAF9B, ARPC2, CCDC30, PSME4, PRKCE, VEZT, HCN2, CNOT11, PGK1, S100A5, CCN3, ING4, ELP5, VARS1, BRWD1, PIP4K2A, SLC35E2B, SF3B2,
NEFM, SLC1A3, HSBP1, RNF13, MYT1L, EDC4, RAPGEF4, GSPT2, HCFC1R1, PHF23, NKAPD1, RNASEH2A, RABGAP1, SHANK1, NCF1, ZBTB18, CAMSAP2, RSF1, DNAJB4, ZNF587, DDX17, MARCKS, TOX4, ZNF358, MSL1,
RFPL3, WASHC5, NNAT, CCSER2, TEX35, FKBP3, ZDHHC21, AMOT, HPX, KIAA0232, GSN, DIP2A, GRIA2, GAD2, GRK2, MAP7D1, MACF1, CCNE1, BRSK1, GSTP1, LASP1, MEA1, OR1K1, PPFIA3, ZNF503,
AHSA1, NOP53, AP2M1, ATP1B2, WASF1, YWHAB, SLC25A3, GFAP, GATM, CBX4, RRN3, ACTBL2, NARS1, RGCC, LARP1, AKAP6, KNL1, GJC3, FLCN, BDP1, TM6SF1, KAT7, APOE, EPM2AIP1, FTH1,
PJVK, IDH3G, CNBP, KCNK12, GSTO2, TMEM252, ADAP2, GJA1, PDE7A, TXNIP, SYT7, H2BC14, EXOC2, HAGH, DTWD2, CFL2, LETM1, CASKIN1, CHL1, ZNF581, TCEAL4, ARHGAP26, RPS9, WDR47, NSD3,
RTN3, SECISBP2L, CALR, ABHD2, MANSC1, EIF3C, BEND6, A2M, SIRPA, HELZ, MEP1A, SH3GL2, HOMER3, ZNF460, USP11, PCDHB3, VPS52, TNR, MAPKAPK5, LLGL1, PCNX1, MEIS3, BTBD3, PSPC1, DYNLL2,
NAPSA, ITGAV, IFT22, HNRNPLL, PTPN11, PPIAL4G, ATF7IP, MAP1S, ATP1A3, HCN1, USP21, DNAJC13, DNAJA1, AGAP4, DPYSL2, PRKACG, RNF25, FBXO41, HPCA, KRTAP2-2, B4GALNT1, CCT4, FN3KRP, FAM107B, SDHAF2,
SST, OR56B4, HSP90B1, CX3CR1, VPS51, FBXO11, EIF3L, CCDC66, EIF4G2, SAMD1, PLEKHB2, KRT76, COL16A1, NAPG, KIF1B, TJP1, DDX60L, ECHS1, PPT2, SARS1, SLC25A13, ST6GALNAC2, B4GALNT2, RGS5, TSPYL2,
SERPINA1, HSPA1A, LANCL2, NOMO2, RAPGEF5, HSPA5, COL1A2, SLC19A1, DNASE1L1, KLHL24, DCAF16, PANX2, ATP6V1A, EPHB6, CYP1B1, TUBA3D, SREBF1, TRAP1, STXBP5L, ATP5PD, TESK1, RORB, AADACL2, DHRS3, CIPC,
FOXRED2, EEF1A1, SNX10, NR1H2, CNTN1, SLC12A2, AFDN, ANKRD13B, CANX, RHOU, TNIP1, ABHD16A, SEPTIN7, GABBR1, DDX19A, KRT37, GARS1, SUPT4H1, CRTC2, UHMK1, ACTR1B, LGSN, TFPT, ATG2B, HAPLN4,
CCDC6, EFR3A, NEO1, NSA2, KRT9, HGS, SLC36A1, DBNDD2, DDHD2, CEP170B, NUDC, TLE5, AMER2, FIGNL1, ROGDI, AP2A1, GFM1, BEX4, GTF2A1, TUBB4A, ZNF146, CNDP2, ATP2A2, ABCA2, YARS1,
EGLN3, MYH11, DHPS, ADORA2A, EPAS1, PFKP, KCTD12, BBS2, ZFP36, RNF19B, NHERF4, AP1G1, TMEM59, SMARCC2, PRUNE2, TP53INP2, FSCB, PGK2, CHCHD6, ARCN1, MARF1, KRTCAP2, ABHD12, RING1, H2BC18,
HERPUD2, KRABD3, POU3F4, RANBP3L, PDE1B, LYSMD4, RAP1GAP2, CEP250, PSMA6, PELI3, ZNF106, AZGP1, DCAF5, TUBA3E, PENK, NDUFA10, SEPTIN3, ATF4, PZP, PHB2, GPR137, PDCD7, MX2, TTLL1, GCC2,
TF, STK31, YWHAE, PRPF8, HNRNPA1L2, CKB, RAD50, DBN1, EIF4B, CTNNAL1, GOLT1A, VSNL1, NTRK1, SDHA, SLC6A17, GRM1, SCARB2, GATA4, SNAP25, BBOF1, AHNAK2, HSPA1B, MRFAP1, ITCH, FDXR,
CAMSAP3, INHBB, DDX4, DUSP9, B4GALT6, RAPGEF2, CCNK, EMC1, SLC3A1, ADD3, RPS3, CXCR4, GADD45B, HIPK3, TIMP4, LDHA, LDHAL6B, NPPC, WNT3A, NCAM2, SMARCC1, HSPA4L, ZNF580, XAGE3, KLHL9,
ZCRB1, CCDC59, SYN1, MYOD1, ACSL3, MBLAC2, OSBPL1A, DMTN, PITPNB, CD68, CFAP97, HYOU1, ITSN1, FNDC4, SSNA1, GRM3, APOA1, DNM2, TMPRSS4, ILF2, KRT25, TOB1, MGLL, MYPOP, BASP1,
GARIN1B, LOC112694756, CTNND2, CLSTN1, VPS35, MED31, MARCHF2, STMN2, CLASP2, CYB5R3, LIFR, DIMT1, PREPL, LIG4, RALGAPA1, PIGX, TENT4B, CLIP4, WNK3, ID2, PINK1, APOB, BTBD1, RPL4, ANKRD40,
NCKAP1, ZFAND2A, NRM, ZMYND11, PFKL, ATXN7L3, OAZ1, SOX2, SNIP1, KRT36, TTLL12, PPP2R1A, CLTC, TMEM130, SH2B3, PLCB1, BRSK2, TBC1D9B, AHNAK, USP13, YWHAQ, MAP4, PPIA, RACK1, PAQR6,
FAM133A, USP9X, RPH3A, GPR158, JKAMP, CORO1C, CKMT1A, GIT1, TKT, JPH3, STUB1, SYNJ1, SIRT2, ARRDC3, EIF4A2, PEBP1, YAE1, CCT3, PCMT1, LGI1, DLAT, MED13, OSBPL8, TRAPPC5, RPP21,
OXSR1, ATP6V1B2, KIAA1549L, DNASE1L3, MRPL32, KLHL2, OGA, CDC42BPG, FBF1, SOX4, STXBP5, SIK3, MLIP, ROCK2, DRC7, TPPP, THRSP, NAA38, NCAN, DDOST, SSBP3, NR4A1, PAGR1, INA, PRELID3B,
SOX9, KMT2D, CEP126, STX1B, HPN, ANK3, NKX6-2, EEF1A2, ZNF417, NF1, TBCB, ABHD10, SPARC, GPR155, FAM171B, CCDC22, TOMM70, PHF12, SRF, NBPF3, TUBA1B, NUCKS1, MTCH1, CMTM1, APMAP,
OVOL3, KRT15, SPTBN1, CAMK2N2, DDAH1, GSTO1, ENDOG, TUBA1C, SYT1, TUBA1A, FBXL5, EVL, UCHL1, FOXC2, TMEM53, B4GALNT3, WASF3, HERC3, SERF2, NRCAM, ARHGEF12, GDI1, PEX10, RPS2, ADD1,
GBA2, ANK2, ENPP6, DCTN2, ANXA5, ZNF770, NDUFV1, KRT31, UBL7, LENG8, EGR1, PCDH18, P4HB, PSMD2, HSPD1, HECW1, DNAJA4, ZBTB47, EFR3B, MAPK8IP3, PACSIN1, AGAP2, GRINA, DNAJC21, PPP1R15B,
ARHGAP39, HDHD2, HCN3, MYF6, SLC4A5, USF3, ANXA13, RHOBTB2, RGS1, SLC5A11, CPNE6, EIF2S3B, PSG11, PRR13, ACSS3, NCDN, GRTP1, ARRDC4, ZNG1B, MAP1B, RTN1, DDX39B, THNSL1, NSG1, HNRNPUL2,
GABRA6, AHCYL2, MICAL2, MYO5A, SNRNP70, KLHDC3, UQCRC1, KRT1, KIF5A, CYP4Z1, B4GALT2, ATP1A4, NXPH1, XRCC6, PHACTR3, LRGUK, TADA1, JUND, NRGN, PPFIA2, MED6, SPDYE3, WDR37, LRATD1, PDXK,
NDUFB9, FOXG1, KRT74, DDI1, PDE2A, TUBB4B, MARK1, RSRP1, PAFAH1B1, CAPN12, ACTR10, DNM3, GAN, PTPRS, PNPLA6, NME2, DCLK1, PCYOX1, PI4KA, MLLT6, EXOC6B, KRT27, STMN3, TAGLN3, HSPA8,
UBN2, PARP6, SEC11A, UBALD2, MEF2A, ST6GALNAC6, SORT1, IPO9, PCCA, NUMA1, MYOG, HSP90AA1, SETD1A, DDX3X, UPF1, POLR3A, RLIM, KLF2, LIMD2, CPNE5, SULT4A1, PCIF1, EIF4H, PLCG1, AP1M2,
MINK1, PARK7, IARS1, EPHX1, CCT5, MSN, KBTBD6, EEIG1, CTPS2, LDHC, FSD1, IFI27L2, AMN, SIK2, SRRM2, AKR1B1, POLR3H, FAM171A1, TMEM54, ATF3, GSR, ICAM3, PRDX1, TCF25, KLF13,
ELMO2, AJM1, ARHGAP45, GSTM3, ATP2B1, IQSEC1, BCAP29, RPL5, MDM2, KLF3, SYNGAP1, PRDX5, CS, TTBK2, ARV1, CCDC12, MYH10, CAMSAP1, RC3H1, NMNAT2, TRIM41, SPTA1, SLC4A10, EPB41L3, SCOC,
ARHGAP1, EPB41L2, CYFIP2, PNMA8A, PURA, ATP6V0E2, TBC1D24, C3, AHCYL1, SEMA6D, MRPL36, JUN, ALDOC, TPTE, NCOA4, RTL6, PCDH9, FRS3, DDX5, HSPA4, NFE2L1, MICALL1, VPS26A, GRIN2A, TSC1,
MKNK2, HSPB1, RPL7, PIAS2, STXBP1, C1S, SPSB3, GPR75, SOD1, ITPR3, SEC23B, ANKFY1, SLC12A1, UGP2, GSTM2, CKAP5, KRT2, ACTN1, GNPTG, ACO2, IKBKE, CYTH4, MYO5C, PKM, TMOD2,
SPARCL1, SLC71A1, HBA1, GUCY1B1, H2BC9, ATP2B3, CRYAB, DEDD2, MRPL34, CELF5, DYNC1LI2, TMEM123, ARHGAP20, IRF7, SORL1, RITA1, PSMD1, TMEM242, ACTR1A, PYGL, ZFPL1, PPP3CB, ACTN4, HACD3, CHST1,
DEF8, RPL8, MMP1, CA1, HADHB, SF3B1, ATP1B1, OTUD5, RASD1, CDKL5, POLR3C, PRG2, HMGN2, ZDHHC16, RBM28, MGAT5B, KIF5C, KRT4, KRT24, MYO18A, LGMN, MTRR, FMN2, SPDYE1, ATAD3C,
EXOC5, HSP90AB1, ZFR, CTNNB1, ATP5PB, MAT2B, P2RX7, SEPTIN2, GBE1, ELK4, HIP1, AP1M1, MORF4L2, DUSP11, CYSLTR1, TUBB8B, GPX3, SCAND3, MPRIP, SEC31A, CD164, MRFAP1L1, MLLT11, POFUT4, CHRDL1,
PEX5L, DNAJC6, PRDX2, NUDT3, CKMT1B, MDH2, LILRB5, DNAJC18, NT5E, CORO1A, MED21, AKAP11, SPNS2, NFKBIA, HEATR9, SNX30, SEC14L1, FAM219B, VSTM2A, ELL2, EPB41L4B, YWHAZ, FGG, KRT73, CCDC150,
YWHAG, SMURF2, NDUFA12, PHLDA2, KRT28, RPL37, ENO3, SH2B2, FGA, POSTN, SPATA20, RGS4, LIN9, PRKAR2B, KBTBD11, CNTNAP5, DDX6, IFI35, SCP2D1, DDI2, DAAM2, PPIB, NME4, HIF1A, SIPA1,
ZMYM5, MED28, PPP1CA, SIPA1L1, SRCIN1, MLLT1, TRIM28, EIF3CL, PRR30, BEX3, HNRNPK, ATP1A2, DNAJC9, KBTBD7, HNRNPA2B1, PAQR8, ACOT1, USH1C, NFKBID, HERC1, ATP2B4, CYTIP, GTF3C3, ATP6V1D, EPS15L1,
CCDC184, SEMA6B, EEA1, EEF2, NMBR, FBXL16, PDZD9, NPIPA2, STMN4, HAUS8, BAG6, EHD3, SRGAP2, GDA, ATP5F1B, ADH6, RFPL1, SMG7, PCDHB14, RASL10B, ABI2, TMBIM6, WBP1, KIF23, CAB39L,
KMT2E, CDC26, KIF18B, PRKAR1A, PKP4, LDOC1, KRT3, ALDOB, YWHAH, SALL1, ACADVL, RPS18, PDCD6IP, MARCHF6, POMZP3, NREP, NEDD4, STAG3, FBXO2, GANAB, SFXN1, ARHGAP23, UBALD1, ANXA6, CAMKK1,
SIX5, WNK1, LMO4, STXBP2, SLC9A2, DCTN1, OPTN, SV2A, SNAPC2, AMFR, SLC12A5, DDX1, QDPR, TAC4, GLUL, FN3K, CIMIP2C, RAN, EIF5, MOAP1, PIDD1, SIRPG, SNN, FMNL1, MTCL3,
BCAS1, USP33, CPB1, NT5DC1, PRKCG, KRT32, OXCT2, LAPTM4A, PAWR, HSPA2, PRDM8, GNAZ, CSDE1, SGK1, C4A, MKRN3, CDK2AP1, NAPB, NDUFB4, ATP5F1C, CPA1, SKI, LRRC47, BHLHE40, RPS3A,
YPEL5, MCU, ZBTB38, MYOZ1, NOTCH2NLB, TIPRL, SRRM4, ENO1, ATP6V0A2, AREL1, ZNF786, KCNIP2, ATP2A3, IFNB1, TPI1, ALDH1L2, CBX6, PNKP, TNRC6C, MAP6, FAXDC2, FEZ2, FGB, KIAA0513, DYNC1I2,
GTF3A, KRT26, ST13, SLC16A9, NONO, CBX7, JPH4, MCCD1, NAP1L1, REPS2, PPA1, EIF2S3, TMEM14A, TPRG1L, CASC3, HRH3, TAGLN, TAF10, TUBA3C, DYNLT2B, TRIM2, RAB11FIP3, NPTX1, CDCA3, DNAJC16,
DNAJC7, MAF1, MRPL46, CYCS, NOXO1, TMPRSS13, FBXW5, GPBP1, SPATA9, SCRN1, RNF187, BEX2, FECH, USF2, LMNB1, LCE3E, LLGL2, SEPTIN6, PRKCB, NAP1L3, SRGAP1, RAB3IP, KLC1, EPC2, DEFB125,
DOCK2, NSF, GPX4, ZRSR2, ABCA1, TANC2, NR2F6, KRT33B, H2BC5, METTL9, MCCC2, SYT4, IGSF8, GPR22, TRIM37, PAIP2B, POP7, CCN4, SYT5, NFAM1, NFS1, FAM199X, PTPN23, KCTD17, HOXD11,
BLCAP, TNS1, KDM5C, SAMD8, SELENOT, GLIPR1, DPYS, TRIM44, NOMO3, MARK2, SYNC, CREB1, NCAM1, KRT77, MXI1, MYF5, PRICKLE4, HIPK2, WDR46, SEMA7A, CRISPLD2, KLF10, NUPR1, MYO5B, PHYHIP,
NUDCD3, FBXW7, FIGN, WNK4, FNBP1, PATL1, CNTN2, FOS, PFKM, CCDC34, NSG2, PTPRZ1, CNTNAP1, NICN1, DROSHA, CDC42SE1, AP2A2, ADSS2, PPIAL4A, KLC3, NR1D2, PAIP2, CAP1, PCDHB13, MTMR12,
GPR3, LAPTM4B, UNC79, HBS1L, FEZF2, PCYT2, NCOA6, MAP2K2, RBM27, MRPL51, NLGN2, KATNB1, RPLP0, ZBTB37, UQCRFS1, SPECC1L, SLC29A4, TMEM59L, CLU, ZIC3, RNF220, HSPH1, PNRC2, HNRNPA3, H2BC15,
TRAPPC10, ST8SIA3, TXLNG, RAB12, OLA1, TRUB2, CSRNP2, STOML2, RASGRF2, RSPH10B, ABAT, DNAJB1, SPTAN1, IFT38, FAM217B

Gene set: FRONTAL LOBE
